Disease: Congestive heart failure
Species: Homo sapiens
Database: DisGeNET, curated associations
UMLS: C0018802
Class: Disease or Syndrome

Associated genes (110):
- ATP2A2 (ATPase sarcoplasmic/endoplasmic reticulum Ca2+ transporting 2): score 0.80; CTD, GENOMICS_ENGLAND; 1 papers
- ADRB1 (adrenoceptor beta 1): score 0.60; CTD; 5 papers
- GRK2 (G protein-coupled receptor kinase 2): score 0.60; CTD; 1 papers
- AGT (angiotensinogen): score 0.60; CTD; 3 papers
- AGTR1 (angiotensin II receptor type 1): score 0.60; CTD; 3 papers
- ACE (angiotensin I converting enzyme): score 0.60; CTD; 1 papers
- EDN1 (endothelin 1): score 0.60; CTD; 7 papers
- HIF1A (hypoxia inducible factor 1 subunit alpha): score 0.60; CTD; 1 papers
- IL6 (interleukin 6): score 0.60; CTD; 2 papers
- NOS3 (nitric oxide synthase 3): score 0.60; CTD; 2 papers
- NPPA (natriuretic peptide A): score 0.60; CTD; 4 papers
- NPPB (natriuretic peptide B): score 0.60; CTD; 13 papers
- TNF (tumor necrosis factor): score 0.60; CTD; 5 papers
- PPARGC1A (PPARG coactivator 1 alpha): score 0.60; CTD; 2 papers
- CCL2 (C-C motif chemokine ligand 2): score 0.59; CTD; 1 papers
- MSTN (myostatin): score 0.57; CTD; 1 papers
- SOD2 (superoxide dismutase 2): score 0.57; CTD; 5 papers
- HMOX1 (heme oxygenase 1): score 0.56; CTD; 1 papers
- ADRB3 (adrenoceptor beta 3): score 0.52; CTD; 2 papers
- CCN2 (cellular communication network factor 2): score 0.50; CTD; 1 papers
- HTR2B (5-hydroxytryptamine receptor 2B): score 0.50; CTD; 1 papers
- RAC1 (Rac family small GTPase 1): score 0.50; CTD; 1 papers
- PPARG (peroxisome proliferator activated receptor gamma): score 0.48; CTD; 1 papers
- TNNT2 (troponin T2, cardiac type): score 0.41; CTD; 2 papers
- ALB (albumin): score 0.40; CTD; 1 papers
- AVP (arginine vasopressin): score 0.40; CTD; 1 papers
- CRP (C-reactive protein): score 0.40; CTD; 1 papers
- EDNRA (endothelin receptor type A): score 0.40; CTD; 1 papers
- GCG (glucagon): score 0.40; CTD; 1 papers
- NRG1 (neuregulin 1): score 0.40; CTD; 1 papers
- IL1B (interleukin 1 beta): score 0.40; CTD; 1 papers
- NR3C2 (nuclear receptor subfamily 3 group C member 2): score 0.40; CTD; 2 papers
- NFE2L2 (NFE2 like bZIP transcription factor 2): score 0.40; CTD; 1 papers
- PIK3CG (phosphatidylinositol-4,5-bisphosphate 3-kinase catalytic subunit gamma): score 0.40; CTD; 1 papers
- PTH (parathyroid hormone): score 0.40; CTD; 1 papers
- REN (renin): score 0.40; CTD; 3 papers
- VEGFA (vascular endothelial growth factor A): score 0.40; CTD; 2 papers
- ADIPOQ (adiponectin, C1Q and collagen domain containing): score 0.40; CTD; 2 papers
- GDF15 (growth differentiation factor 15): score 0.40; CTD; 1 papers
- FBLN5 (fibulin 5): score 0.40; CTD; 1 papers
- PPP1R1A (protein phosphatase 1 regulatory inhibitor subunit 1A): score 0.39; CTD; 1 papers
- PTGS2 (prostaglandin-endoperoxide synthase 2): score 0.39; CTD; 1 papers
- ADRA2C (adrenoceptor alpha 2C): score 0.38; CTD; 1 papers
- SIRT1 (sirtuin 1): score 0.38; CTD; 1 papers
- CYBB (cytochrome b-245 beta chain): score 0.37; CTD; 1 papers
- NOS2 (nitric oxide synthase 2): score 0.36; CTD; 1 papers
- SERPINE1 (serpin family E member 1): score 0.36; CTD; 1 papers
- SLC9A1 (solute carrier family 9 member A1): score 0.36; CTD; 1 papers
- TNFRSF1A (TNF receptor superfamily member 1A): score 0.36; CTD; 1 papers
- NOX4 (NADPH oxidase 4): score 0.36; CTD; 1 papers
- UCN2 (urocortin 2): score 0.36; CTD; 1 papers
- EDNRB (endothelin receptor type B): score 0.35; CTD; 1 papers
- PON1 (paraoxonase 1): score 0.35; CTD; 1 papers
- PRL (prolactin): score 0.35; CTD; 1 papers
- VWF (von Willebrand factor): score 0.35; CTD; 1 papers
- CAT (catalase): score 0.34; CTD; 1 papers
- CSF2 (colony stimulating factor 2): score 0.34; CTD; 1 papers
- CXCL8 (C-X-C motif chemokine ligand 8): score 0.34; CTD; 1 papers
- XDH (xanthine dehydrogenase): score 0.34; CTD; 1 papers
- IFNG (interferon gamma): score 0.33; CTD; 2 papers
- PEBP1 (phosphatidylethanolamine binding protein 1): score 0.33; CTD; 1 papers
- POMC (proopiomelanocortin): score 0.33; CTD; 2 papers
- TLR2 (toll like receptor 2): score 0.33; CTD; 1 papers
- RETN (resistin): score 0.33; CTD; 1 papers
- AVPR2 (arginine vasopressin receptor 2): score 0.32; CTD; 1 papers
- CS (citrate synthase): score 0.32; CTD; 1 papers
- CSF3 (colony stimulating factor 3): score 0.32; CTD; 1 papers
- EPHX2 (epoxide hydrolase 2): score 0.32; CTD; 1 papers
- GSK3B (glycogen synthase kinase 3 beta): score 0.32; CTD; 1 papers
- NPR1 (natriuretic peptide receptor 1): score 0.32; CTD; 1 papers
- OLR1 (oxidized low density lipoprotein receptor 1): score 0.32; CTD; 1 papers
- RBP4 (retinol binding protein 4): score 0.32; CTD; 1 papers
- SOD3 (superoxide dismutase 3): score 0.32; CTD; 1 papers
- ACACA (acetyl-CoA carboxylase alpha): score 0.31; CTD; 1 papers
- ACADS (acyl-CoA dehydrogenase short chain): score 0.31; CTD; 1 papers
- CFD (complement factor D): score 0.31; CTD; 1 papers
- GATM (glycine amidinotransferase): score 0.31; CTD; 1 papers
- HSPB1 (heat shock protein family B (small) member 1): score 0.31; CTD; 1 papers
- PLAT (plasminogen activator, tissue type): score 0.31; CTD; 1 papers
- SOD1 (superoxide dismutase 1): score 0.31; CTD; 1 papers
- UCP1 (uncoupling protein 1): score 0.31; CTD; 1 papers
- NRIP1 (nuclear receptor interacting protein 1): score 0.31; CTD; 1 papers
- HAND2 (heart and neural crest derivatives expressed 2): score 0.31; CTD; 1 papers
- ROCK2 (Rho associated coiled-coil containing protein kinase 2): score 0.31; CTD; 1 papers
- GHRL (ghrelin and obestatin prepropeptide): score 0.31; CTD; 1 papers
- ACLY (ATP citrate lyase): score 0.30; CTD; 1 papers
- APCS (amyloid P component, serum): score 0.30; CTD; 1 papers
- APOC1 (apolipoprotein C1): score 0.30; CTD; 1 papers
- ATP1A3 (ATPase Na+/K+ transporting subunit alpha 3): score 0.30; CTD; 1 papers
- ATP2A1 (ATPase sarcoplasmic/endoplasmic reticulum Ca2+ transporting 1): score 0.30; CTD; 1 papers
- CIDEA (cell death inducing DFFA like effector a): score 0.30; CTD; 1 papers
- FASN (fatty acid synthase): score 0.30; CTD; 1 papers
- GPX4 (glutathione peroxidase 4): score 0.30; CTD; 1 papers
- CXCL2 (C-X-C motif chemokine ligand 2): score 0.30; CTD; 1 papers
- INS (insulin): score 0.30; CTD; 1 papers
- ITGB1 (integrin subunit beta 1): score 0.30; CTD; 1 papers
- PCK1 (phosphoenolpyruvate carboxykinase 1): score 0.30; CTD; 1 papers
- PDGFRA (platelet derived growth factor receptor alpha): score 0.30; CTD; 1 papers
- PDPK1 (3-phosphoinositide dependent protein kinase 1): score 0.30; CTD; 1 papers
- PRKAR2B (protein kinase cAMP-dependent type II regulatory subunit beta): score 0.30; CTD; 1 papers
- MAP2K7 (mitogen-activated protein kinase kinase 7): score 0.30; CTD; 1 papers
- PTGS1 (prostaglandin-endoperoxide synthase 1): score 0.30; CTD; 1 papers
- SOX4 (SRY-box transcription factor 4): score 0.30; CTD; 1 papers
- DSTN (destrin, actin depolymerizing factor): score 0.30; CTD; 1 papers
- BAMBI (BMP and activin membrane bound inhibitor): score 0.30; CTD; 1 papers
- NOX1 (NADPH oxidase 1): score 0.30; CTD; 1 papers
- TBX20 (T-box transcription factor 20): score 0.30; CTD; 1 papers
- ELOVL6 (ELOVL fatty acid elongase 6): score 0.30; CTD; 1 papers
- FIP1L1 (factor interacting with PAPOLA and CPSF1): score 0.30; CTD; 1 papers
- KAT8 (lysine acetyltransferase 8): score 0.30; CTD; 1 papers
